# negative regulation of cell cycle process

Organism: Homo sapiens
Source: miEAA, miRPathDB GO Biological process mature

microRNAs (79):
hsa-let-7e-5p, hsa-miR-1-5p, hsa-miR-100-5p, hsa-miR-106a-5p, hsa-miR-106b-5p, hsa-miR-124-3p, hsa-miR-125b-5p, hsa-miR-130b-3p, hsa-miR-142-3p, hsa-miR-144-3p, hsa-miR-148a-3p, hsa-miR-149-5p, hsa-miR-152-3p, hsa-miR-155-5p, hsa-miR-15a-5p, hsa-miR-16-1-3p, hsa-miR-16-5p, hsa-miR-17-5p, hsa-miR-181a-5p, hsa-miR-181b-5p, hsa-miR-181d-5p, hsa-miR-182-5p, hsa-miR-183-5p, hsa-miR-186-5p, hsa-miR-18a-5p,
hsa-miR-191-5p, hsa-miR-192-5p, hsa-miR-193b-3p, hsa-miR-200a-3p, hsa-miR-200b-3p, hsa-miR-200c-3p, hsa-miR-202-3p, hsa-miR-205-5p, hsa-miR-206, hsa-miR-21-5p, hsa-miR-212-3p, hsa-miR-215-5p, hsa-miR-223-3p, hsa-miR-23b-3p, hsa-miR-24-3p, hsa-miR-25-3p, hsa-miR-26a-5p, hsa-miR-26b-5p, hsa-miR-27a-3p, hsa-miR-29a-3p, hsa-miR-300, hsa-miR-30a-5p, hsa-miR-30b-5p, hsa-miR-30c-5p, hsa-miR-30d-5p,
hsa-miR-30e-5p, hsa-miR-331-3p, hsa-miR-34a-5p, hsa-miR-34c-5p, hsa-miR-376c-3p, hsa-miR-423-3p, hsa-miR-429, hsa-miR-4428, hsa-miR-449a, hsa-miR-451a, hsa-miR-4700-5p, hsa-miR-4723-5p, hsa-miR-5003-5p, hsa-miR-524-5p, hsa-miR-548at-5p, hsa-miR-572, hsa-miR-615-3p, hsa-miR-663a, hsa-miR-6716-3p, hsa-miR-6732-5p, hsa-miR-6798-5p, hsa-miR-6870-5p, hsa-miR-708-5p, hsa-miR-92a-1-5p, hsa-miR-92a-3p,
hsa-miR-92b-3p, hsa-miR-93-5p, hsa-miR-96-5p, hsa-miR-98-5p
